Transcription factor: Runx1 (runt related transcription factor 1) (part 8 of 9)
Species: Mus musculus
Database: UniBind robust binding sites
Method: ChIP-seq peaks with a well-placed motif match, within 1000 bases of a transcription start site; from most of the collection's experiments

Genes with a site, most supported first, continued:
Il1r1, Gm17970, ENSMUSG00000102676, Tmem182, ENSMUSG00000094136, ENSMUSG00000100178, ENSMUSG00000103106, Gm23126, Ecrg4, Gm29247, Mettl21e, Col3a1, ENSMUSG00000105211, Gm8307, Gm28906, ENSMUSG00000098549, Gm8326, Gm37393, ENSMUSG00000088017, Gm5253, Gm18800, Gm24251, ENSMUSG00000061863, ENSMUSG00000101129, Gm17234,
Aox4, ENSMUSG00000099719, Gm973, ENSMUSG00000085965, Gm37198, Gm37039, ENSMUSG00000085842, Gm11599, Gm4208, Adam23, 4933402D24Rik, Gm28980, Gm24788, Cryge, Cryga, Pth2r, Gm28728, Myl1, Gm15826, Gm16076, Gm28364, Vil1, Plcd4, Wnt10a, Fev,
Cfap65, Ihh, Gm28294, Ptprn, Pax3, Mogat1, ENSMUSG00000090486, ENSMUSG00000087008, Col4a4, Col4a3, Gm29519, Daw1, Sphkap, Gm18304, Gm16028, Gm28884, Htr2b, Inpp5d, Ugt1a1, Gm19589, ENSMUSG00000101662, Gm28723, ENSMUSG00000103292, Prlh, Gm17090,
ENSMUSG00000101705, Twist2, Or6b2b, Or9s14, ENSMUSG00000100781, ENSMUSG00000101995, Mir149, Ankmy1, Gpr35, Aqp12, Agxt, Mab21l4, Gm7967, Gm28404, ENSMUSG00000101330, ENSMUSG00000054006, Cdh7, ENSMUSG00000101179, Gm29454, ENSMUSG00000101224, Gm17973, Htr5b, Dpp10, Nckap5, Cd55b,
Cd55os, Gm37283, Gm37163, Il10, Avpr1b, Slc26a9, Blacat1, Gm7241, Nfasc, Kiss1, ENSMUSG00000116158, Prelp, Btg2, Mybph, Myog, Gm4204, Mir1231, Phlda3, Cacna1s, Mroh3, Gm26568, ENSMUSG00000104360, ENSMUSG00000102277, Mir181b-1, Mir181a-1,
ENSMUSG00000098206, Gm28501, Gm37101, Gm5833, Gm28724, Gm7266, ENSMUSG00000090323, ENSMUSG00000080078, Gm9687, ENSMUSG00000100690, Gm8947, ENSMUSG00000103238, ENSMUSG00000080950, Rgs16, Gm28512, Cacna1e, Gm37622, Fam163a, ENSMUSG00000101523, Gm28694, Gm24988, Gm37638, Gm5049, 4930558K02Rik, Gm27616,
Gm37644, Gm29500, Gm37119, Sell, Gm37184, 4930568G15Rik, Styxl2, Gpa33, Mael, ENSMUSG00000103400, ENSMUSG00000084093, Mir6347, Lmx1a, ENSMUSG00000103463, Rgs4, ENSMUSG00000096547, Fcgr2b, Nectin4, Tstd1, F11r, Gm37450, Gm37981, Slamf6, Casq1, Gm37145,
Slamf9, Slamf8, Fcer1a, Cadm3, Ifi203, Or10aa1, Or10aa3, Spta1, Gm36307, ENSMUSG00000094820, Pld5, Gm38101, ENSMUSG00000103367, ENSMUSG00000102493, Gm38300, ENSMUSG00000102922, Lefty1, ENSMUSG00000103178, Ccdc121rt1, Dnah14, Gm38359, Gm37177, ENSMUSG00000102234, Ccdc185, ENSMUSG00000094807,
Gm37986, Gm52958, D1Pas1, Gm37912, Gm43496, Gm37896, Gm55759, ENSMUSG00000103669, Gm28172, Gm37074, Gm26203, ENSMUSG00000104182, Cd34, Cr2, Gm16148, ENSMUSG00000082247, ENSMUSG00000096553, Rgs17, Ipcef1, Gm21321, Nup43, Gm25410, Gm48728, Gm6150, Gm15568,
Adgb, Grm1, Gm48854, Gm40604, Gm20125, Ect2l, ENSMUSG00000110938, Gm48546, Slc35d3, ENSMUSG00000111351, ENSMUSG00000111006, ENSMUSG00000037535, 1700020N01Rik, Gm5420, ENSMUSG00000097107, ENSMUSG00000044268, Gm26528, Mir7663, Tcf21, ENSMUSG00000081259, ENSMUSG00000087400, ENSMUSG00000112371, Gm40617, Gm36908, ENSMUSG00000111950,
Gm18507, 9330159F19Rik, Tpd52l1, Rnf217, Clvs2, Gm15939, Trappc3l, Gm47485, Frk, Marcks, Gm25613, Gm8948, Slc22a16, Ddo, Ccdc162, BC048559, ENSMUSG00000085666, Gm48670, ENSMUSG00000111171, Gm35154, Gm47388, Popdc3, Gm15934, Fam162b, Gm47608,
Zfa-ps, Gm48053, Duxf4, Edar, Gm23223, Gm17455, Aifm2, Tacr2, Gm7530, ENSMUSG00000048185, Gm26359, ENSMUSG00000112619, Gm29774, Gm7594, ENSMUSG00000112729, Gm48023, Gm48025, Gm5779, Upb1, 1700094J05Rik, Ftcd, ENSMUSG00000112612, Krtap10-28, ENSMUSG00000112864, Krtap10-30,
Krtap10-22, Krtap10-10, Krtap10-35, ENSMUSG00000064317, Mir6907, Cstb, Gm5951, Casp14, Plpp2, Cimap1d, Mir6910, Prtn3, Elane, Cfd, Gm15122, Plk5, ENSMUSG00000084658, ENSMUSG00000104429, Rexo1, Jsrp1, Creb3l3, Nmrk2, Atcay, Mir3057, Mir6913,
Smim44, S1pr4, Ankrd24, Gm10778, BC024063, ENSMUSG00000112110, Zfp938, Gm4924, Gm47561, 1700028I16Rik, ENSMUSG00000090200, ENSMUSG00000111487, Rfx4, ENSMUSG00000089451, ENSMUSG00000111884, ENSMUSG00000112418, Gm15990, Syn3, Gm16270, Gm16280, Stab2, Gm48195, Gm26357, Sycp3, Mybpc1,
ENSMUSG00000112428, Gm48144, Nr1h4, Gm5780, Rmst, ENSMUSG00000110794, Mir1931, Gm47344, Mir7211, Gm29684, Gm48882, ENSMUSG00000112439, Gm47669, ENSMUSG00000094249, Gm48507, Gm33981, Ccer1, ENSMUSG00000112544, Gm34983, Gm48085, Alx1, Lrriq1, Slc6a15, Gm15666, Myf5,
Brcc3dc, Syt1, Gm36935, ENSMUSG00000111968, Gm17849, Gm47864, Gm20758, ENSMUSG00000089934, ENSMUSG00000112099, Taf7l2, Lrrc10, Gm48903, ENSMUSG00000112711, ENSMUSG00000104443, ENSMUSG00000098162, 1700006J14Rik, Gm48591, ENSMUSG00000092841, Gm48875, Gm47582, Gm23664, Inhbc, Coxfa4l2, Nxph4, Gm16229,
Spryd4, Mir6915, Gm17201, Slc39a5, ENSMUSG00000094650, Itga7, Tmt1b, Or6c2b, Neurod4, ENSMUSG00000087111, ENSMUSG00000081208, Osbp2, Pes1, Gal3st1, Sec14l4, Hormad2, Gm25142, Gm11962, Gm11964, Myo1g, ENSMUSG00000084231, Gm24313, ENSMUSG00000065686, Ramp3, Ccdc201,
Igfbp1, Gm11990, 1700042O10Rik, Cobl, ENSMUSG00000084347, 4933406G16Rik, Gm12045, ENSMUSG00000082040, Gm12050, Gm12057, Dema1, Gm12062, Gm12066, Efemp1, Fem1al, Eml6, Acyp2, ENSMUSG00000083990, Stc2, 4930524B15Rik, Mpg, Hbq1b, Sh3pxd2b, Kcnip1, Lcp2,
Foxi1, ENSMUSG00000064577, Slit3, ENSMUSG00000082309, Mir218-2, Wwc1, Gabrb2, Gm12148, ENSMUSG00000084307, C1qtnf2, 4930597A21Rik, ENSMUSG00000082530, ENSMUSG00000082250, Snord95, Gm12185, Gm12187, Or2y1g, Gm12189, Or2y1, Scgb3a1, ENSMUSG00000080487, Zfp879, Zfp354a, ENSMUSG00000081296, Gm11188,
Rps2-ps4, Il5, ENSMUSG00000081098, ENSMUSG00000036045, Gm12224, Lyrm7os, ENSMUSG00000044751, 4933424L21Rik, Mrpl22, Gm12251, Or2w3, Or2t45, Cfap144, Obscn, Prss38, Gm15755, ENSMUSG00000084145, Gm12267, Gm12623, ENSMUSG00000094566, Rnf112, Grap, ENSMUSG00000081340, Gm12276, Gm12949,
ENSMUSG00000084020, Zfp286, Tekt3, 9630013K17Rik, ENSMUSG00000080430, Gm12291, Mir6923, Glp2r, Gm12303, C78197, Mir6406, Aloxe3, Alox8, Kdm6b, Efnb3, Gm12309, Sox15, Slc35g3, Tmem95, Gm21988, Rnasek, Alox12e, ENSMUSG00000082145, Eno3, Mir6925,
Smim48, Nlrp1a, 9230020A06Rik, Aipl1, ENSMUSG00000084599, Xaf1, Fbxo39, Tekt1, Trpv3, Aspa, Gm49340, Spata22, Or1e1, ENSMUSG00000106179, Serpinf2, Tlcd2, Pipox, Foxn1, Ccnq, Mir365-2, Rhot1, Spaca3, 4930507D10Rik, 1700071K01Rik, Gm17268,
Gm38577, Fndc8, Unc45b, Unc45bos, Slfn5os, ENSMUSG00000082726, Gm48467, ENSMUSG00000083161, Rasl10b, Ccl4, ENSMUSG00000081342, Ddx52, Gm37391, ENSMUSG00000092644, Rpl13-ps1, ENSMUSG00000080791, Bcas3os1, Bcas3os2, Tbx2, 2610027K06Rik, Gm11443, ENSMUSG00000088091, Mir21a, Hsf5, Tspoap1,
Gm11505, Ccdc182, Coil, Gm11496, Mycbpap, Acsf2, Cdc34b, Sgca, Dlx4os, Gm11514, Tac4, Gm37179, Gm11535, Hoxb13, Hoxb3, Hoxb3os, Gm11537, Gpr179, Mllt6, ENSMUSG00000098813, Gm11631, Gm20644, Neurod2, Krt24, Krt25,
Krt27, Krt28, Krtap1-4, Krtap9-3, Krtap2-20, Krtap4-1, Krtap4-24, Krtap4-6, Krtap4-22, Krtap4-8, Krtap4-9, Krtap4-23, Krtap4-26, Krtap4-27, Krtap4-16, Krtap9-21, Krtap9-1, ENSMUSG00000086688, Krtap9-5, Krt31, Gm52966, ENSMUSG00000091478, ENSMUSG00000085604, Vps25, Becn1,
Aoc2, Gm11618, Mir6929, Tmem106a, Meox1, Ppy, Pyy, Asb16, Slc4a1, Rundc3a, ENSMUSG00000082487, Gm11636, Meioc, Gfap, 2410004I01Rik, Gm11643, Gm11642, Wnt3, Gm8738, Nsf, Gm11639, ENSMUSG00000081513, Icam2, ENSMUSG00000093133, Mir3064,
Kpna2, Cacng5, ENSMUSG00000099630, Abca8a, Abca9, ENSMUSG00000085324, ENSMUSG00000075437, Btbd17, Cd300c, Cd300c2, ENSMUSG00000089544, Kctd2, Atp5pd, Mir3968, Nt5c, Cdk3, Zacn-ps, Qrich2, Gm11739, St6galnac2, Gm11745, Gm11732, Gm11734, Tmem235, ENSMUSG00000086306,
Mir6935, Fscn2, Nploc4, Myadml2, Myadml2os, Gm17178, Cbr2, Tex19.2, Tex19.1, Ptchd3, Gm15643, ENSMUSG00000112105, Pomc, Gm48001, ENSMUSG00000111916, Fam228a, Gm6682, Gm48532, Klhl29, ENSMUSG00000073233, Gm32828, Gm18387, Apob, Gdf7, BC106175,
Slc7a15, 4930511A02Rik, Gm6867, ENSMUSG00000113275, Cyria, ENSMUSG00000066629, Gm35208, ENSMUSG00000113188, ENSMUSG00000114066, Gm4804, Gm48558, Gm22748, Gm48290, Gm49330, Gm9229, Bnip3l-ps, ENSMUSG00000113132, Zfp996, 5730507C01Rik, Gm49370, Gm40847, Gm48525, ENSMUSG00000093908, Gm6802, ENSMUSG00000113957,
Gm48636, Gm49379, Gm21863, Gm49381, Gm49929, Gm48693, ENSMUSG00000114129, Gm49700, Gm25821, Gm4425, Gm49251, Gm48037, Gm48042, 2410018L13Rik, Gm48046, Gm47385, Gm20472, Gm49386, Gm47437, ENSMUSG00000114022, 9030624G23Rik, ENSMUSG00000113403, ENSMUSG00000057160, Gm48896, ENSMUSG00000113745,
Eipr1, Gm48905, Myt1l, Pxdn, Sntg2, Gm48809, ENSMUSG00000112569, 5430401H09Rik, Gm18726, Gm19056, Gm18622, Gm24922, Gm48237, Ube2frt, Mir5099, Gm48613, Gm18442, Lrrn3, Gm47013, Gm7370, Gm48181, ENSMUSG00000112823, Gm1818, ENSMUSG00000064616, ENSMUSG00000112746,
Gm47399, Gm35135, Gm35818, Gm47552, Gm6218, ENSMUSG00000096214, ENSMUSG00000096206, ENSMUSG00000113467, Gm2436, Srp54b, Aldoart2, Gm5184, Pax9, Sstr1, Clec14a, Gm5786, ENSMUSG00000112851, ENSMUSG00000113456, ENSMUSG00000114078, Rpl10l, Gm3086, Gm19221, ENSMUSG00000114005, Gm46355, ENSMUSG00000113278,
ENSMUSG00000114028, 4930447C04Rik, Six6, Six4, Gm48653, Cdc50b, Gm8075, Kcnh5, ENSMUSG00000118552, ENSMUSG00000112096, Ppp1r36, Gm47218, Gm48177, Gm17194, Gm8275, Gm47874, Ttc9, Gm5435, Gm47184, ENSMUSG00000113431, Gm47943, Acot5, Gm5436, Vsx2, D030025P21Rik,
Gm48709, Fcf1, Arel1, Rps6kl1, Gm47817, ENSMUSG00000113249, Zdhhc22, Gm6566, Gm21559, Eif1ad14, Gm48388, Gm6190, Adck1, Gm5655, Gm18827, Gm8378, ENSMUSG00000066389, ENSMUSG00000112590, 3300002A11Rik, Gm47208, Gm47206, Gm48147, Kcnk13, Mir1190, Gm16339,
Gm47042, Gm7143, Cox8c, Fam181a, Gm29508, Gm45777, Ifi27, Serpina6, Serpina3h, Serpina3i, Gsc, ENSMUSG00000114826, Tcl1b1, Gm47796, Gm46378, Slc25a47, Gm47980, ENSMUSG00000113306, Mir770, Mir673, Mir431, Mir434, Mir432, ENSMUSG00000097451, ENSMUSG00000088294,
Gm24895, DQ267100, Gm23347, Mir379, Mir329, Mir323, Mir758, Mir1197, ENSMUSG00000093224, Mir380, Mir543, Mir666, Mir667, Gm47188, ENSMUSG00000113193, ENSMUSG00000113605, ENSMUSG00000113512, Gm17111, ENSMUSG00000098618, ENSMUSG00000091498, ENSMUSG00000114110, Traf3, 4930595D18Rik, ENSMUSG00000097381, Lbhd2,
Aspg, ENSMUSG00000104729, Mta1, Gm43310, Gm25622, ENSMUSG00000104218, ENSMUSG00000102832, Gm9136, ENSMUSG00000103271, ENSMUSG00000095200, ENSMUSG00000102806, Ighv8-9, ENSMUSG00000099299, ENSMUSG00000104593, ENSMUSG00000106077, ENSMUSG00000106420, ENSMUSG00000106239, ENSMUSG00000099907, Rapgef5, Gm18955, D230030E09Rik, Sp8, Gm18032, Tmem196, Gm8598,
Gm8616, Gm48530, Gm19163, 2810429I04Rik, Calm5, ENSMUSG00000086265, Akr1e1, ENSMUSG00000094772, Gm47514, Gm48251, Larp4b, Gm8784, Gm48890, ENSMUSG00000088112, Gm18262, Gm48682, Gm48783, Gm47882, Hecw1, Gm26645, Gm48408, Gm48444, ENSMUSG00000113432, Trgv1, ENSMUSG00000050243,
Mir6942, AK157302, Gm11290, Vmn1r211, ENSMUSG00000088030, H4c2, ENSMUSG00000075029, Trim38, H2bc1, H2ac1, ENSMUSG00000105874, Gm11344, Nrsn1, Gm11352, Hdgfl1, 4921520N01Rik, Prl6a1, ENSMUSG00000082861, Sox4, A330102I10Rik, ENSMUSG00000082730, Mboat1, Gm23206, Agtr1a, Gm29675,
Hus1b, ENSMUSG00000087276, Foxf2, 1700018A04Rik, D930007J09Rik, Gm17084, ENSMUSG00000088573, Gm47157, Fam217a, 1700011B04Rik, Gm29458, Gm47754, Gm47994, ENSMUSG00000114638, ENSMUSG00000114300, ENSMUSG00000090475, Elovl2, Rps17-ps1, ENSMUSG00000114247, Gm5082, ENSMUSG00000085759, A330076C08Rik, Gm27007, Gm34276, Gm47460,
Atxn1, ENSMUSG00000062282, Gm47523, E030046B03Rik, Gm5790, ENSMUSG00000114843, ENSMUSG00000095214, Tes3-ps, ENSMUSG00000101136, ENSMUSG00000113426, Gm47554, Gm48548, ENSMUSG00000086567, Mir6945, Gm47071, Pitx1, Macroh2a1, Smim32, Gm48357, Gm48441, Gm47246, Spata31d1e, Gm46419, ENSMUSG00000114490, Gm48390,
4930486L24Rik, Gm7622, ENSMUSG00000096212, ENSMUSG00000113626, Zfp808, ENSMUSG00000076246, Zfp935, ENSMUSG00000113473, Gm5141, Fbp2, ENSMUSG00000113257, Gm47603, Gm53045, Gm7712, Gm47193, Prss47, Gm10775, ENSMUSG00000113559, ENSMUSG00000055763, Gm28557, Zfp759, Zfp455, BC048507, ENSMUSG00000051805, ENSMUSG00000113790,
D030007L05Rik, Adamts16, Gm36529, Slc6a19, Slc6a19os, ENSMUSG00000080966, Slc9a3, Ahrr, Zfp72, Gm47435, Gm23127, Gm6311, ENSMUSG00000114639, ENSMUSG00000114372, Mir9-2, ENSMUSG00000102969, ENSMUSG00000082488, Gm4814, Dmgdh, Bhmt2, Gm15620, ENSMUSG00000114056, Gm50469, Gm8712, Gm48133,
Ankrd31, Plp2rt, Gm47577, Foxd1, Gm4815, Tmem171, ENSMUSG00000062461, 2310020H05Rik, ENSMUSG00000051723, Gm41043, Gm54655, Gm6211, Nt5el, Gm25631, Gm31452, ENSMUSG00000114607, Rab3c, Gm15290, Gm49496, ENSMUSG00000088991, ENSMUSG00000114656, Gm3226, Ddx4, Mir449a, Mir449b,
Gpx8, Esm1, ENSMUSG00000114659, Gm47558, 4930544M13Rik, 4930467J12Rik, Gm5200, Gm10732, Gm21181, ENSMUSG00000114940, Gm20769, Gm2897, D830030K20Rik, Gm2956, ENSMUSG00000091563, ENSMUSG00000079391, 2610042L04Rik, Gm3164, Gm3248, Gm3411, Gm10406, Gm3739, Pxk, Gm48437, Gm8438,
Gm24578, Cadps, Gm5087, Synpr, ENSMUSG00000114909, Gm48321, Gm4939, Gm48781, Gm21738, Cfap70, Synpo2l, Dusp29, Gm23502, Zfp503, Zmiz1, Gm47921, ENSMUSG00000104183, Gm49616, ENSMUSG00000114503, Gm35164, Gm50467, Stab1, Sema3g, ENSMUSG00000115311, Gm49270,
ENSMUSG00000057606, Gm7707, 1700024G13Rik, ENSMUSG00000097794, Slc18a3, Gm49029, ENSMUSG00000115745, Ptpn20, Gdf10, Rbp3, Zfp488, Syt15, Sncg, Mmrn2, Ldb3, Gm49032, Gm19129, Lrit2, Prxl2a, ENSMUSG00000090389, Gm49080, Ptgdr, Gm16976, Ptger2, Gm49364,
Gm21010, ENSMUSG00000115702, Gm49124, ENSMUSG00000086124, ENSMUSG00000115382, Gm49192, Gm15217, Gm15222, Gm8353, ENSMUSG00000115790, ENSMUSG00000087756, Otx2, Otx2os1, Gm49154, ENSMUSG00000115398, Gm48936, Slc35f4, Armh4, Gm37194, Gm7106, ENSMUSG00000115280, Ear-ps5, Gm16617, Gm49256, Or10g1b,
Trav7-1, Trav13d-3, Gm30214, Trav14d-3-dv8, ENSMUSG00000106481, Trav11n, Trav13n-3, Trav10, Trav12-3, Trav15-2-dv6-2, Trav17, Trav18, Trav21-dv12, Trdv2-2, Gm43647, Trdv4, Trdd1, Traj48, Traj45, Traj44, Traj43, Traj41, Traj38, Traj37, Traj36,
Traj33, Traj32, Cebpe, Rnf212b, Gm31251, Myh7, ENSMUSG00000093452, Cpne6, Adcy4, Cma1, Gm48927, ENSMUSG00000058581, Mcpt1, Gzmd, ENSMUSG00000114392, Gm8963, Rnf17, Gm8983, Gjb6, Gm8971, Gm33321, Rpl13-ps3, Gm47810, Dleu7, Gm4131,
Fam124a, ENSMUSG00000084465, ENSMUSG00000114260, Gm17941, ENSMUSG00000090374, Tdh, Sox7, Gm48433, Scara5, Esco2, Ccdc25, ENSMUSG00000114618, ENSMUSG00000057913, ENSMUSG00000093744, Adam28, Stc1, ENSMUSG00000114833, Rps2-ps5, Nkx2-6, ENSMUSG00000092499, ENSMUSG00000114316, Egr3, Piwil2, ENSMUSG00000077577, Npm2,
Gm4251, ENSMUSG00000115085, Nudt15, ENSMUSG00000115002, Rubcnl, Siah3, Snora31, Gm25517, Rps2-ps6, Gm48968, Tnfsf11, Gm26251, Gm49028, Cnmd, Gm32455, Gm25115, ENSMUSG00000115664, Gm23278, Pcdh20, Gm48943, Gm48944, Pou4f1, Gm4775, Trim52, Gm48971,
Slitrk1, Gm37495, Gm32093, Mir6391, ENSMUSG00000084476, Gm33299, Slc15a1, Gm49035, Gpr183, Timm8a2, ENSMUSG00000090674, ENSMUSG00000075465, Fgf14, ENSMUSG00000114999, Plcxd3, Gm10250, ENSMUSG00000084024, Gm7666, Gm2245, Egflam, Gm16029, Spef2, Prlr, ENSMUSG00000115151, Rxfp3,
Adamts12, ENSMUSG00000088803, ENSMUSG00000115441, Gm49240, Gm49277, ENSMUSG00000104911, Gm49100, Gm41277, Cdh18, ENSMUSG00000115204, Gm6576, Ctnnd2, Snord123, Gm48965, Snx31, Gm49262, Grhl2, ENSMUSG00000084316, ENSMUSG00000115587, Baalc, ENSMUSG00000115070, Dpys, ENSMUSG00000115230, 9330182O14Rik, 4930555K19Rik,
Abra, Kcnv1, ENSMUSG00000115534, ENSMUSG00000115738, Med30, Mal2, Ccn3, Gm26684, Gm9920, Gm49210, Gm24041, ENSMUSG00000098595, ENSMUSG00000101167, Gm20740, Gm46499, Gm25628, Gm7814, Gm27242, 1700012I11Rik, Khdrbs3, Fam135b, Col22a1, ENSMUSG00000096173, Gm7908, Gm53029,
Gm28976, Lypd2, Ly6k, ENSMUSG00000116380, Ly6a, Ly6h, Mroh6, Mapk15, ENSMUSG00000088128, Parp10, Mir6953, ENSMUSG00000116145, Gm49540, Mb, Apol6, ENSMUSG00000116298, Gm8233, Gm18911, Gm22107, ENSMUSG00000097057, Csf2rb, Tmprss6, Sstr3, Gm7318, ENSMUSG00000097085,
Mir6956, Galr3, Sox10, ENSMUSG00000085802, Cacna1i, Gm49553, Gm49537, Mchr1, Gm49406, ENSMUSG00000092325, Ndufb11b, Mei1, Gm49503, Smim45, Wbp2nl, Cyp2d22, Tdg-ps, Gm49435, Mir3080, ENSMUSG00000116338, Mpped1, Efcab6, ENSMUSG00000116072, ENSMUSG00000115925, Arhgap8,
Gm20556, Upk3a, Gm49523, ENSMUSG00000093261, Zdhhc25, Mov10l1, Mir6958, Syce3, Arsa, ENSMUSG00000118456, ENSMUSG00000086602, Syt10, ENSMUSG00000067869, Redic1, Muc19, 4930588J15Rik, Gm18685, Gm49445, 9430014N10Rik, ENSMUSG00000092978, Gm49172, ENSMUSG00000087397, H1f7, Olfr278-ps1, Fkbp11,
Kmt2d, Gm8973, Mir6960, Spats2, Gm49458, Gm25999, Fam186b, Gm49483, Faim2, Aqp2, Aqp5, Gm49495, Gm20564, Tmprss12, ENSMUSG00000116182, 1110013H19Rik, Gm16031, Smim41, Krt7, Gm671, Krt87, Krt81, Gm49501, Gm49423, Krt84,
Krt75, Krt72, Krt73, Krt2, Krt1, Krt4, Krt79, Gm36026, Csad, Gm9918, ENSMUSG00000099099, Hoxc11, Hoxc5, Gm10830, ENSMUSG00000101356, Gm49482, ENSMUSG00000115448, Or2c1, Slx4, Srl, Gm15859, Smim22, Ppl, ENSMUSG00000008658, Abat,
Rpl39l, Tvp23a, Prm2, Prm3, ENSMUSG00000093897, ENSMUSG00000116013, Mir193b, A930007A09Rik, Gm15950, Bmerb1, Ifitm7, ENSMUSG00000083536, Snai2, Gm6438, Mir301b, Gm6048, Tssk2, 4933432I09Rik, ENSMUSG00000116772, Ccdc188, Rps2-ps7, Gm49745, Gm49744, ENSMUSG00000116808, Ece2,
Mir7680, Ehhadh, ENSMUSG00000117327, ENSMUSG00000068487, Gm5809, Fetub, Gm6493, Gm8130, Snord2, Gm49624, Gm6630, Sst, Gm4521, ENSMUSG00000116875, Gmnc, Lrrc15, ENSMUSG00000116581, Gm49695, Gm15703, Gm15729, Slc51a, Muc20, Mir1947, Slc12a8, Umps,
Gm15829, Sec22a, Sema5b, Parp14, Casr, Hcls1, Hgd, Btnl12, ENSMUSG00000083405, Gm49735, Drd3, ENSMUSG00000093912, Cd200r1, Gcsam, Gm15591, Gm49771, Morc1, Gm8670, 1700116B05Rik, Gm26369, ENSMUSG00000116919, Gm22422, Gm20942, Gm26019, Epha6,
ENSMUSG00000089685, Epha3, Htr1f, 4930478L05Rik, Chodl, ENSMUSG00000084746, Gm10791, ENSMUSG00000115469, ENSMUSG00000098604, Cyyr1, Gm32624, Gm23994, Gm7667, Eva1c, Gm15965, Gm15966, ENSMUSG00000065811, Gm15976, Kcne1, ENSMUSG00000097139, Gm49723, Gm49961, Cbr1b, Gm45384, Gm49618,
Ripply3, ENSMUSG00000089814, Gm23692, Gm41505, Kcnj6, Gm15340, Sh3bgr, Pcp4, Mx2, Tmprss2, Gm4829, Gm7043, Cldn20, Ldhal6b, 3300005D01Rik, Gm26595, Gm49632, Tagap, Gm5491, T, 6530411M01Rik, Pabpc6, Gm49809, Gm6618, Slc22a2,
Slc22a1, Pnldc1, Acat3, ENSMUSG00000095980, ENSMUSG00000101639, Gm34567, ENSMUSG00000116655, ENSMUSG00000116718, Zfp960, Gm6712, ENSMUSG00000043801, Gm7217, Gm49954, ENSMUSG00000117049, ENSMUSG00000099397, Gm49950, Cldn9, 9530082P21Rik, Gm49911, Prss33, Prss27, ENSMUSG00000085185, Ntn3, Npw, Syngr3,
Tmem204, Percc1, Gm25921, Tekt4, Gng13, Gm50367, Rhbdl1, Pdia2, ENSMUSG00000117622, Gm16580, Neurl1b, Nkx2-5, Gm20468, Mir7677, Itpr3os, Gm50316, Gm50328, Mir7214, Spdef, Rps2-ps9, Gm49803, Scube3, Tulp1, Gm49861, ENSMUSG00000095947,
Slc26a8, ENSMUSG00000117301, Pnpla1, 1700030A11Rik, ENSMUSG00000087693, Gm49868, ENSMUSG00000067575, Ppil1, Gm50068, ENSMUSG00000117592, Tbc1d22bos, ENSMUSG00000086534, Gm50244, Gm50252, ENSMUSG00000118284, Umodl1, Rsph1, Gm17572, Notch3, Rasal3, Cyp4f39, ENSMUSG00000117392, Zfp811, Gm26693, Gm50051,
Morc2b, ENSMUSG00000118082, Col11a2, ENSMUSG00000092383, H2-DMb1, Gm20462, Stk19-ps1, C4a, ENSMUSG00000098460, Gm20547, Slc44a4, Mpig6b, Aif1, Lst1, Ltb, Gm18734, H2-Q1, Pou5f1, Gm52987, Cdsn, ENSMUSG00000098716, ENSMUSG00000049832, Mir877, ENSMUSG00000092224, ENSMUSG00000073405,
BC023719, H2-T10, ENSMUSG00000092277, H2-T25, ENSMUSG00000092289, Gm20392, ENSMUSG00000101932, Gm20546, Gm4252, Trim15, H2-M5, ENSMUSG00000092556, Or12d12, Or12d2, Ankrd66, Enpp5, ENSMUSG00000096425, Gm9104, Spats1, Drc5, Mymx, Gm35692, 4930542M03Rik, Mrps10, Usp49,
Foxp4, ENSMUSG00000084288, ENSMUSG00000105424, Daam2, Gm37173, ENSMUSG00000044645, Gm46574, ENSMUSG00000102744, Gm19585, Kcnh8, Gm27217, Slc5a7, St6gal2, Adgre4, ENSMUSG00000106418, Dpp9, Mir7b, A230051N06Rik, Znrf4, Tincr, Fut4-ps1, Pspn, Slc25a41, Gm17168, Cd70,
Gm49860, 4930405O22Rik, Gm49867, Gm49930, Gm49931, Rab12, Gm49938, Gm49940, Gm36201, Lrrc30, Lama1, L3mbtl4, Myom1, Gm38220, Gm4707, ENSMUSG00000117187, Gm50030, ENSMUSG00000092979, Gm49863, Gm18649, Eif2ak2, Gm26957, ENSMUSG00000117047, ENSMUSG00000117415, Gm22215,
ENSMUSG00000117518, Gm23125, Gemin6, Slc8a1, ENSMUSG00000117442, Abcg8, Slc3a1, ENSMUSG00000098828, ENSMUSG00000099159, ENSMUSG00000099317, Six3os1, ENSMUSG00000098920, ENSMUSG00000099332, ENSMUSG00000087710, Gm50008, Atp6v1e2, C330024C12Rik, Gm15978, ENSMUSG00000117414, ENSMUSG00000117369, Lhcgr, Nrxn1, ENSMUSG00000073367, ENSMUSG00000071033, ENSMUSG00000105477,
Gm15404, Gm1976, Gm20939, Gm50074, ENSMUSG00000117565, Gm26682, Gm34804, ENSMUSG00000117381, Odad2, Gm50055, Gm7527, ENSMUSG00000117641, Gm19052, Abhd3, 4930563E18Rik, Gm49968, Rmc1, Gm15956, ENSMUSG00000099663, Impact, Hrh4, Gm50095, Gm50082, Dsc3, Gm6378,
Gm7758, Gm50049, Klhl14, 4930426D05Rik, ENSMUSG00000114088, Mir187, Celf4, Sft2d3, ENSMUSG00000089529, ENSMUSG00000117730, Wnt8a, ENSMUSG00000117727, Slc23a1, Mzb1, Ecscr, ENSMUSG00000091842, Gm50399, Psd2, Eif4ebp3, Gm37753, Pcdha6, ENSMUSG00000102836, Gm37388, Pcdha8, Pcdha10,
ENSMUSG00000073594, Pcdha12, Pcdhac1, Gm37446, Pcdhb16, Slc25a2, 3222401L13Rik, Pcdhga6, Pcdhga7, Pcdhga8, Gm37165, Pcdhgb5, Pcdhgb6, Pcdhgb7, Gm26672, Mir6980, ENSMUSG00000089983, Gm50344, ENSMUSG00000099111, ENSMUSG00000099157, Pabpc2, Pou4f3, Gpr151, Stk32a, Eif3j2,
ENSMUSG00000093208, Jakmip2, Gm4839, Gm38337, Gm4840, Prr16, Gm19466, Redrum, Gm33732, AC163347.1, Gm24514, Gm8614, ENSMUSG00000092866, Spmip10, ENSMUSG00000118153, Megf10, ENSMUSG00000086607, 2210409D07Rik, Adamts19, ENSMUSG00000080779, Cdx1, Gm26403, Rps2-ps10, Mir143, Il17b,
Gm37774, Sh3tc2, St8sia3os, ENSMUSG00000118375, Gm50220, Gm50115, Oacyl, Grp, Rax, ENSMUSG00000097907, Mir694, Gm50143, Gm50148, Gm50153, ENSMUSG00000117891, ENSMUSG00000117889, Gm32548, Gm17943, ENSMUSG00000118294, Loxhd1, Siglec15, ENSMUSG00000090451, Gm18978, ENSMUSG00000118373, Gm41790,
ENSMUSG00000117842, Gm50355, 4930592I03Rik, Gm50413, Gm50415, Gm50419, Gm50309, Gm50314, Dipk1c, ENSMUSG00000089760, ENSMUSG00000118283, Cbln2, Gm50432, Mir6984, Gm23940, Gstp1, Gstp3, Carns1, Ppp1ca, Gm50251, Mir6985, Sptbn2, Gm21844, Npas4, Cnih2,
Gm5242, ENSMUSG00000117807, ENSMUSG00000051133, Mus81, ENSMUSG00000117966, Gm10814, Gm550, Naaladl1, ENSMUSG00000083458, Batf2, Majin, Pygm, Mir5046, Gm53015, Vegfb, Nudt22, Trpt1, ENSMUSG00000095690, Plaat5, Slc22a8, Slc22a6, Chrm1, ENSMUSG00000087830, Mir6992, Ints5,
ENSMUSG00000117700, Zp1, Ms4a10, Gm6501, Ms4a19, Ms4a1, Ms4a6c, Ms4a2, ENSMUSG00000051548, Gm44859, Or5b24, Gm50348, ENSMUSG00000090147, ENSMUSG00000117699, Gm50181, Gm50300, Gm16216, Dmrt1, Dmrt2, 2610016A17Rik, 1700048O14Rik, Gm50379, Gm9895, Mir101b, Rpl9-ps6,
Gm29863, Lipo3, ENSMUSG00000118513, Ifit3, Gm25268, Cyp26c1, Lgi1, ENSMUSG00000117785, ENSMUSG00000088220, Loxl4, ENSMUSG00000118354, Gm47938, 4933403J19Rik, Scd1, Pdzd7, Tlx1os, Kcnip2, Gm6813, Gm50306, ENSMUSG00000093525, Gm50339, Sorcs3, Sorcs1, AA387883, 1700054A03Rik,
Gm30381, Gm10197, Acsl5, Gm17197, Nrap, Adrb1, ENSMUSG00000067063, Afap1l2, Gm50270, Gm50285, Mir5623, Ccdc172, ENSMUSG00000087956, Rps12-ps3, ENSMUSG00000118291, ENSMUSG00000053117, Prlhr, ENSMUSG00000117790, Mplkipl1, ENSMUSG00000117951, Gm13181, Gm23691, Ucma, Proser2, ENSMUSG00000025783,
Sfmbt2, Gm37811, ENSMUSG00000104106, ENSMUSG00000081619, ENSMUSG00000056329, Gm24670, ENSMUSG00000083777, ENSMUSG00000060795, Myo3a, Apbb1ip, Gm13422, ENSMUSG00000082307, Gm38383, Gm13459, Gm24875, Gm53031, Tor4a, Cysrt1, Clic3, Fcnaos, Sohlh1, ENSMUSG00000082357, ENSMUSG00000087595, Lhx3, Gm24134,
Mymk, Sardh, ENSMUSG00000078061, ENSMUSG00000083115, Prrt1b, Sh3glb2, Prrx2, Ptges, ENSMUSG00000084143, Gm22516, Aif1l, Plpp7, Lcn2, Gm23369, Mir1954, 6330409D20Rik, ENSMUSG00000085742, ENSMUSG00000086939, ENSMUSG00000052951, ENSMUSG00000085987, Cutal, ENSMUSG00000081421, 9030204H09Rik, ENSMUSG00000085141, ENSMUSG00000083815,
Crb2, Gm13584, Gm13511, ENSMUSG00000081999, Lrp1b, Kynu, Mir5129, ENSMUSG00000099117, Gm13479, Gm13495, Rif1, Cacnb4, Galnt13, Kcnj3, Gm13546, ENSMUSG00000091922, Dpp4, Kcnh7, Fign, Grb14, Scn7a, ENSMUSG00000085182, ENSMUSG00000109667, ENSMUSG00000083007, Gad1,
Gad1os, Dlx1as, ENSMUSG00000064263, Gm13647, ENSMUSG00000086546, Evx2, Mir10b, Gm28230, Hoxd4, Haglr, 9430019J16Rik, Nfe2l2, E030042O20Rik, Gm13656, Cyct, Gm13938, Ttn, ENSMUSG00000082046, Neurod1, Gm13689, Gm25420, Calcrl, Tfpi, Smtnl1, Rtn4rl2,
Cnot12, ENSMUSG00000085135, Gm13715, Or9g10, Or5m3b, ENSMUSG00000081041, ENSMUSG00000082908, ENSMUSG00000083688, Or4c116, Or4c117, Rapsn, Spi1, Cstpp1, F2, Chrm4, Mir7000, Mapk8ip1, ENSMUSG00000080860, Mir7001, Alkbh3os1, Mir670, Lrrc4c, Gm10800, Gm13905, Fjx1,
Slc1a2, ENSMUSG00000081010, ENSMUSG00000087473, ENSMUSG00000088700, Gm13870, ENSMUSG00000082379, Platr14, ENSMUSG00000077236, Gm13885, Pax6os1, ENSMUSG00000082066, Gm13914, ENSMUSG00000063684, Mettl15, Gm13961, Chrm5, Aqr, 3110099E03Rik, ENSMUSG00000086462, Gm13981, Gm13982, Dll4, ENSMUSG00000082029, Sptbn5, Gm52968
